Gene list: PMC8352111-mmc1.docx-1-ATM ATM
Species: Homo sapiens
Database: Enrichr library Rummagene kinases
Study: PMC8352111
Set type: gene sets mined from supplementary tables of open-access papers
Resource: https://rummagene.com/

Genes (23):
BRCA2 DICER1 CBL DDB2 COL7A1 CDKN2A CDKN1C CEP57 CDKN2B BLM BAP1 CEBPA CYLD BRCA1 CHEK2 CDH1 BUB1B BRIP1 AXIN2 BMPR1A CDC73 CDKN1B CDK4
